Organism: Homo sapiens
Source: miEAA, miRWalk GO mature

microRNAs (47):
- hsa-miR-877-3p
- hsa-miR-484
- hsa-miR-16-5p
- hsa-miR-744-5p
- hsa-miR-760
- hsa-miR-148b-3p
- hsa-miR-124-3p
- hsa-miR-362-3p
- hsa-miR-146a-5p
- hsa-miR-106b-5p
- hsa-miR-17-5p
- hsa-miR-19b-3p
- hsa-miR-29a-3p
- hsa-miR-222-3p
- hsa-miR-100-5p
- hsa-miR-296-3p
- hsa-miR-615-3p
- hsa-miR-1-3p
- hsa-miR-92a-3p
- hsa-miR-130b-3p
- hsa-let-7c-5p
- hsa-miR-210-3p
- hsa-miR-10a-5p
- hsa-miR-22-3p
- hsa-let-7b-5p
- hsa-miR-149-5p
- hsa-miR-125b-5p
- hsa-miR-221-3p
- hsa-miR-93-5p
- hsa-miR-103a-3p
- hsa-miR-203a-3p
- hsa-miR-30a-5p
- hsa-miR-193b-3p
- hsa-miR-122-5p
- hsa-miR-26b-5p
- hsa-miR-340-5p
- hsa-miR-375-3p
- hsa-miR-155-5p
- hsa-miR-183-5p
- hsa-miR-335-5p
- hsa-miR-96-5p
- hsa-miR-18a-3p
- hsa-miR-140-3p
- hsa-miR-21-5p
- hsa-miR-342-3p
- hsa-miR-98-5p
- hsa-miR-23b-3p

microRNA set: GO0030100 regulation of endocytosis
